Organism: Canis lupus familiaris
Source: Gene Ontology annotations
Aspect: molecular function
Evidence codes: IBA biological aspect of ancestor; IEA electronic annotation

Genes annotated directly (1):
- METTL23 (methyltransferase like 23): enables, IBA; IEA

GO term: histone H3R17 methyltransferase activity
Catalysis of the reaction: S-adenosyl-L-methionine + (histone H3)-arginine (position 17) = S-adenosyl-L-homocysteine + (histone H3)-N-methyl-arginine (position 17). This reaction is the addition of a methyl group to the arginine residue at position 17 of histone H3.
Identifier: GO:0035642
Synonyms: histone methylase activity (H3-R17 specific); histone methyltransferase activity (H3-R17 specific); histone-arginine N-methyltransferase activity (H3-R17 specific); histone-H3R17 methyltransferase activity
Parent terms: is a protein-arginine N-methyltransferase activity; is a histone H3 methyltransferase activity
